Transcription factor: SHOX (SHOX homeobox)
Species: Homo sapiens
Database: TFLink, small-scale evidence

Targets (3):
- ACAN (aggrecan): inferred by curator [TRRUST]; PMID 29087512, 24421874
- FGFR3 (fibroblast growth factor receptor 3): inferred by curator [TRRUST]; PMID 29087512, 21273290
- NPPB (natriuretic peptide B): inferred by curator [TRRUST]; PMID 17881654, 29087512, 24421874
